Organism: Homo sapiens
Source: miEAA, NPInter precursor

microRNAs (2):
hsa-mir-216b, hsa-mir-98

microRNA set: NONHSAG025260
